# NADK

Organism: Homo sapiens
Source: miEAA, miRTarBase mature

microRNAs (2):
- hsa-miR-92a-3p
- hsa-miR-425-5p
